Organism: Mus musculus
Source: miEAA, NPInter mature

microRNAs (4):
- mmu-miR-6901-5p
- mmu-miR-7220-3p
- mmu-miR-6370
- mmu-miR-500-3p

microRNA set: Tmem209
